# CHAETOCIN

Organism: Homo sapiens
Source: Probes & Drugs

Targets (10):
- DIM-5: covalent; biochemical pActivity 5.52
- TXNRD1 (thioredoxin reductase 1): biochemical pActivity 5.34
- NSD1 (nuclear receptor binding SET domain protein 1): biochemical pActivity 4.8
- EP300 (EP300 lysine acetyltransferase): biochemical pActivity 4.9
- SU(VAR)3-9: covalent; biochemical pActivity 6.22
- NSD2 (nuclear receptor binding SET domain protein 2): biochemical pActivity 5.22
- EHMT2 (euchromatic histone lysine methyltransferase 2): covalent; biochemical pActivity 5.59; cellular pActivity 5.6
- HIF1A (hypoxia inducible factor 1 subunit alpha): biochemical pActivity 4.9; cellular pActivity 7.2
- SUV39H1 (SUV39H1 histone lysine methyltransferase): covalent; biochemical pActivity 6.1
- NSD3 (nuclear receptor binding SET domain protein 3): biochemical pActivity 4.96
